# 15050898-Table2

Organism: Homo sapiens
Source: Harmonizome dataset GeneSigDB Published Gene Signatures
Set type: PubMedID
Association: gene-PubMedID associations by PubMedID of publication reporting gene signature
Measurement: association by data aggregation

Genes (77):
SCD KIF23 BCAP31 ITGB1 UBE2S CDH13 CSRP1 SUMO1 RCN1 TPBG TPM2 CCNA2 NDUFB7 SON SSB CDK1 UGP2 TARS1 ZNF91 SFN RCN2 KTN1 MYL12A SF3B1 HIF1A
SBDS AP3S1 PI4KA GNG10 KIF5B HAT1 TOP2A EXT1 ANLN CAST SDHD ADAM9 PAIP1 PSMA4 SYNGR2 PGRMC1 GNL1 ENO2 PSMC6 TOMM40 PPP1CC MATR3 USP5 ESD OAT
PRDX3 EIF2S2 UBE2E3 HSP90B1 TIMM17B AP2S1 TM9SF4 EMP1 NDUFV1 ALPL CAV1 APOBEC3B LAMA4 PRNP EIF3E CAPZA1 ENO3 PSMD14 PSMA3 KRT81 CCN2 ID1 NID1 TUBA4A PRMT1
EEF1D PIP4K2A

Study: PMID:15050898
Link: http://genesigdb.org/genesigdb/signaturedetail.jsp?signatureId=15050898-Table2
